Organism: Mus musculus
Source: Enrichr library MGI Mammalian Phenotype 2017
Set type: genes associated with a phenotype

Genes (17):
- Krt71 (keratin 71)
- Krt25 (keratin 25)
- Ophn1 (oligophrenin 1)
- Liph (lipase H)
- Trpv3 (transient receptor potential cation channel, subfamily V, member 3)
- Adam17 (a disintegrin and metallopeptidase domain 17)
- Ppp1r13l (protein phosphatase 1, regulatory subunit 13 like)
- Tgm3 (transglutaminase 3, E polypeptide)
- Ddx55 (DEAD box helicase 55)
- Ets2 (Ets proto-oncogene 2, transcription factor)
- Krt10 (keratin 10)
- Foxe1 (forkhead box E1)
- Atp7a (ATPase, copper transporting, alpha polypeptide)
- C8ORF44-SGK3
- Egfr (epidermal growth factor receptor)
- Gata3 (GATA binding protein 3)
- Krt27 (keratin 27)

Gene set: MP:0000410 waved hair
